Organism: Homo sapiens
Source: Gene Ontology annotations
Aspect: cellular component
Evidence codes: HDA high-throughput direct assay; IBA biological aspect of ancestor; IC inferred by curator; IDA direct assay; IEA electronic annotation; IGI genetic interaction; IMP mutant phenotype; ISS sequence or structural similarity; NAS non-traceable author statement; TAS traceable author statement

Genes annotated directly (137):
- ACD (ACD shelterin complex subunit and telomerase recruitment factor): located in, IDA PMID:15380063; HDA PMID:19135898; IDA PMID:23685356; IDA PMID:24270157; 2 more
- ALYREF (Aly/REF export factor): colocalizes with, IDA PMID:24270157
- APEX1 (apurinic/apyrimidinic endodeoxyribonuclease 1): located in, IC PMID:24703901
- ATM (ATM serine/threonine kinase): colocalizes with, IDA PMID:15149599
- ATR (ATR checkpoint kinase): colocalizes with, IC PMID:26586433
- ATRX (ATRX chromatin remodeler): colocalizes with, ISS (part of PML body; existence overlaps mitotic S phase); IEA | located in, ISS (existence overlaps mitotic interphase; existence overlaps mitotic S phase); ISS; IEA
- BLM (BLM RecQ like helicase): colocalizes with, IDA PMID:10779560
- BRCA2 (BRCA2 DNA repair associated): located in, IDA (existence overlaps mitotic S phase) PMID:21076401; IEA
- CBX1 (chromobox 1): colocalizes with, IDA PMID:24270157 | located in, HDA PMID:19135898
- CBX3 (chromobox 3): located in, HDA PMID:19135898
- CBX5 (chromobox 5): located in, HDA PMID:19135898; IEA
- CDC73 (cell division cycle 73): located in, HDA PMID:19135898
- CDK1 (cyclin dependent kinase 1): located in, HDA PMID:19135898
- CHD4 (chromodomain helicase DNA binding protein 4): located in, IDA PMID:25150861
- CHEK1 (checkpoint kinase 1): colocalizes with, IDA PMID:15149599
- CHEK2 (checkpoint kinase 2): colocalizes with, IDA PMID:15149599
- CTC1 (CST telomere replication complex component 1): located in, IDA PMID:19854130; IEA
- DCLRE1B (DNA cross-link repair 1B): colocalizes with, IDA PMID:24270157 | is active in, IBA | located in, IDA PMID:16730175; HDA PMID:19135898; IDA PMID:20479256; IDA PMID:20655466; 1 more
- DDB1 (damage specific DNA binding protein 1): located in, HDA PMID:19135898
- DHX36 (DEAH-box helicase 36): located in, IDA PMID:20472641; IDA PMID:21846770; IEA
- DNA2 (DNA replication helicase/nuclease 2): located in, IEA; ISS PMID:23604072
- EID3 (EP300 interacting inhibitor of differentiation 3): located in, NAS PMID:17589526; IEA
- EME2 (essential meiotic structure-specific endonuclease subunit 2): located in, IMP PMID:24813886
- ERCC1 (ERCC excision repair 1, endonuclease non-catalytic subunit): located in, IDA PMID:14690602
- ERCC4 (ERCC excision repair 4, endonuclease catalytic subunit): located in, IDA PMID:14690602
- EZH1 (enhancer of zeste 1 polycomb repressive complex 2 subunit): located in, ISS PMID:9214638
- EZH2 (enhancer of zeste 2 polycomb repressive complex 2 subunit): located in, IGI with UniProtKB:P38827 PMID:9214638
- FEN1 (flap structure-specific endonuclease 1): colocalizes with, IDA PMID:24270157 | located in, HDA PMID:19135898
- GAR1 (GAR1 ribonucleoprotein): colocalizes with, IDA PMID:24270157 | located in, HDA PMID:19135898
- GATAD2B (GATA zinc finger domain containing 2B): located in, IDA PMID:25150861
- H2AC1 (H2A clustered histone 1): located in, HDA PMID:19135898
- H2AX (H2A.X variant histone): colocalizes with, IDA PMID:15149599
- H2BC1 (H2B clustered histone 1): located in, HDA PMID:19135898
- H2BC3 (H2B clustered histone 3): located in, HDA PMID:19135898
- H2BW1 (H2B.W histone 1): located in, IDA PMID:15475252; IEA
- H3-3A (H3.3 histone A): located in, IDA (existence overlaps mitotic S phase) PMID:20110566
- H3-4 (H3.4 histone, cluster member): located in, HDA PMID:19135898
- H4C1 (H4 clustered histone 1): located in, HDA PMID:19135898
- HAT1 (histone acetyltransferase 1): located in, HDA PMID:19135898
- HDAC2 (histone deacetylase 2): located in, IDA PMID:25150861
- HMBOX1 (homeobox containing 1): located in, HDA PMID:19135898; IDA PMID:23685356; IEA
- HNRNPA2B1 (heterogeneous nuclear ribonucleoprotein A2/B1): located in, ISS
- KASH5 (KASH domain containing 5): is active in, IBA | located in, ISS; IEA
- KDM1A (lysine demethylase 1A): located in, IDA PMID:24529708
- LIG4 (DNA ligase 4): located in, IC PMID:23275564
- LRIF1 (ligand dependent nuclear receptor interacting factor 1): colocalizes with, IDA PMID:24270157
- LRWD1 (leucine rich repeats and WD repeat domain containing 1): located in, IDA PMID:20932478; IEA
- MACROH2A1 (macroH2A.1 histone): located in, HDA PMID:19135898
- MACROH2A2 (macroH2A.2 histone): located in, HDA PMID:19135898
- MCM2 (minichromosome maintenance complex component 2): located in, HDA PMID:19135898
- MCM3 (minichromosome maintenance complex component 3): located in, HDA PMID:19135898
- MCM4 (minichromosome maintenance complex component 4): located in, HDA PMID:19135898
- MCM5 (minichromosome maintenance complex component 5): located in, HDA PMID:19135898
- MCM6 (minichromosome maintenance complex component 6): located in, HDA PMID:19135898
- MCM7 (minichromosome maintenance complex component 7): located in, HDA PMID:19135898
- MEN1 (menin 1): located in, ISS (existence overlaps meiotic prophase I; part of spermatocyte); IEA
- MRE11 (MRE11 double strand break repair nuclease): colocalizes with, IDA PMID:15149599; IDA PMID:24270157; ISS (part of PML body; existence overlaps mitotic S phase); IEA | located in, IDA (existence overlaps meiotic prophase I) PMID:10811102; HDA PMID:19135898; IEA
- MSH2 (mutS homolog 2): located in, HDA PMID:19135898
- MTA2 (metastasis associated 1 family member 2): located in, IDA PMID:25150861
- MUS81 (MUS81 structure-specific endonuclease subunit): located in, IMP PMID:24813886
- NABP2 (nucleic acid binding protein 2): located in, IDA (existence overlaps mitotic S phase) PMID:25589350; IEA
- NAT10 (N-acetyltransferase 10): located in, HDA PMID:19135898
- NBN (nibrin): colocalizes with, ISS (part of PML body; existence overlaps mitotic S phase); IEA | is active in, IDA PMID:28216226 | located in, IDA PMID:10888888; HDA PMID:19135898; IEA
- NHP2 (NHP2 ribonucleoprotein): located in, HDA PMID:19135898
- NLRP2 (NLR family pyrin domain containing 2): colocalizes with, IDA PMID:24270157
- NSMCE1 (NSE1 component of SMC5/6 complex): located in, NAS PMID:17589526; IEA
- NSMCE2 (NSE2 SUMO ligase component of SMC5/6 complex): located in, IDA PMID:17589526; NAS PMID:17589526; IEA
- NSMCE3 (NSE3 component of SMC5/6 complex): located in, NAS PMID:17589526; IEA
- NSMCE4A (NSE4A component of SMC5/6 complex): located in, NAS PMID:17589526; IEA
- ORC1 (origin recognition complex subunit 1): colocalizes with, IDA PMID:24270157 | located in, HDA PMID:19135898
- ORC2 (origin recognition complex subunit 2): colocalizes with, IDA PMID:24270157 | located in, HDA PMID:19135898
- ORC3 (origin recognition complex subunit 3): located in, HDA PMID:19135898
- ORC4 (origin recognition complex subunit 4): colocalizes with, IDA PMID:24270157 | located in, HDA PMID:19135898
- ORC5 (origin recognition complex subunit 5): located in, HDA PMID:19135898
- PARP1 (poly(ADP-ribose) polymerase 1): located in, HDA PMID:19135898
- PCNA (proliferating cell nuclear antigen): located in, HDA PMID:19135898
- PIF1 (PIF1 5'-to-3' DNA helicase): located in, IDA PMID:16522649
- PINX1 (PIN2 (TERF1) interacting telomerase inhibitor 1): located in, IDA PMID:11701125; IDA PMID:19265708; IDA PMID:21119197; IDA PMID:24415760; 1 more
- PML (PML nuclear body scaffold): located in, IDA (existence overlaps replicative senescence) PMID:26119943
- POLD1 (DNA polymerase delta 1, catalytic subunit): colocalizes with, IDA PMID:24270157
- POLR2B (RNA polymerase II subunit B): colocalizes with, IDA PMID:24270157
- POT1 (protection of telomeres 1): located in, IDA PMID:12768206; HDA PMID:19135898; IDA PMID:23685356; IDA PMID:24270157; 1 more
- PPP1CA (protein phosphatase 1 catalytic subunit alpha): colocalizes with, IDA PMID:24270157
- PPP1CB (protein phosphatase 1 catalytic subunit beta): colocalizes with, IDA PMID:24270157
- PPP1CC (protein phosphatase 1 catalytic subunit gamma): colocalizes with, IDA PMID:24270157
- PPP1R10 (protein phosphatase 1 regulatory subunit 10): colocalizes with, IDA PMID:24270157
- PRKDC (protein kinase, DNA-activated, catalytic subunit): located in, HDA PMID:19135898
- PTGES3 (prostaglandin E synthase 3): located in, IC PMID:12135483
- PURA (purine rich element binding protein A): located in, IC PMID:15777841
- RAD17 (RAD17 checkpoint clamp loader component): colocalizes with, IDA PMID:15149599
- RAD50 (RAD50 double strand break repair protein): colocalizes with, IDA PMID:24270157 | located in, IDA PMID:10888888; HDA PMID:19135898; IEA
- RAD51 (RAD51 recombinase): located in, IDA (existence overlaps mitotic S phase) PMID:21076401; IEA
- RAD51D (RAD51 paralog D): located in, IDA PMID:15109494; IEA
- RBBP4 (RB binding protein 4, chromatin remodeling factor): located in, IDA PMID:30045876; IEA
- RBBP7 (RB binding protein 7, chromatin remodeling factor): located in, IDA PMID:25150861; IEA
- RECQL4 (RecQ like helicase 4): located in, IMP PMID:22039056
- RPA1 (replication protein A1): located in, HDA PMID:19135898
- RPA2 (replication protein A2): colocalizes with, IDA PMID:17959650 | located in, HDA PMID:19135898
- RPA4 (replication protein A4): is active in, IBA
- SLF1 (SMC5/6 complex localization factor 1): located in, NAS PMID:17589526
- SLF2 (SMC5/6 complex localization factor 2): located in, NAS PMID:17589526
- SLX4 (SLX4 structure-specific endonuclease subunit): colocalizes with, IDA PMID:19596235 | located in, IDA PMID:24012755
- SMC5 (structural maintenance of chromosomes 5): located in, IDA PMID:17589526; NAS PMID:17589526; IEA
- SMC6 (structural maintenance of chromosomes 6): located in, IDA PMID:17589526; NAS PMID:17589526; IEA
- SMCHD1 (structural maintenance of chromosomes flexible hinge domain containing 1): colocalizes with, IDA PMID:24270157
- SP100 (SP100 nuclear body protein): located in, HDA PMID:19135898
- SSB (small RNA binding exonuclease protection factor La): located in, HDA PMID:19135898
- STN1 (STN1 subunit of CST complex): located in, HDA PMID:19135898; IDA PMID:19648609; IDA PMID:19854130; IEA
- TEN1 (TEN1 subunit of CST complex): located in, IDA PMID:19854130; IEA
- TERF1 (telomeric repeat binding factor 1): located in, IDA PMID:11313893; IDA PMID:15133513; IDA PMID:15380063; HDA PMID:19135898; 8 more
- TERF2 (telomeric repeat binding factor 2): is active in, IDA PMID:28216226 | located in, IDA PMID:12768206; IDA PMID:15109494; HDA PMID:19135898; IDA PMID:20479256; 5 more
- TERF2IP (TERF2 interacting protein): located in, IDA PMID:12768206; IDA PMID:14565979; IDA PMID:15109494; HDA PMID:19135898; 5 more
- TERT (telomerase reverse transcriptase): located in, IC PMID:12135483; IDA (existence overlaps mitotic S phase) PMID:25589350; IEA
- TFIP11 (tuftelin interacting protein 11): located in, IDA PMID:17389648
- THOC1 (THO complex subunit 1): colocalizes with, IDA PMID:24270157
- THOC2 (THO complex subunit 2): colocalizes with, IDA PMID:24270157
- THOC3 (THO complex subunit 3): colocalizes with, IDA PMID:24270157
- THOC5 (THO complex subunit 5): colocalizes with, IDA PMID:24270157
- THOC6 (THO complex subunit 6): colocalizes with, IDA PMID:24270157
- THOC7 (THO complex subunit 7): colocalizes with, IDA PMID:24270157
- TINF2 (TERF1 interacting nuclear factor 2): located in, IDA PMID:10581025; IDA PMID:12768206; IDA PMID:15133513; IDA PMID:15380063; 4 more
- TNKS (tankyrase): located in, IDA PMID:11739745; IDA PMID:9822378; IEA
- TNKS2 (tankyrase 2): located in, TAS PMID:11739745; IEA
- TOX4 (TOX high mobility group box family member 4): colocalizes with, IDA PMID:24270157
- TP53BP1 (tumor protein p53 binding protein 1): colocalizes with, IDA PMID:15149599 | located in, IEA
- UPF1 (UPF1 RNA helicase and ATPase): located in, IDA PMID:21829167
- WDR82 (WD repeat domain 82): colocalizes with, IDA PMID:24270157
- WRN (WRN RecQ like helicase): located in, IDA PMID:15200954; IDA PMID:26420422; IEA
- WRNIP1 (WRN helicase interacting protein 1): colocalizes with, IDA PMID:24270157
- XRCC3 (X-ray repair cross complementing 3): located in, IC PMID:15507207
- XRCC5 (X-ray repair cross complementing 5): located in, IDA PMID:10535943; HDA PMID:19135898
- XRCC6 (X-ray repair cross complementing 6): located in, HDA PMID:19135898
- ZBTB10 (zinc finger and BTB domain containing 10): located in, IDA PMID:30629181
- ZBTB48 (zinc finger and BTB domain containing 48): located in, IDA PMID:28082411; IDA PMID:28500257; IEA
- ZNF524 (zinc finger protein 524): located in, IDA PMID:38086788; IEA
- ZNF827 (zinc finger protein 827): located in, IDA PMID:25150861; IDA PMID:30045876; IEA
- ZSCAN4 (zinc finger and SCAN domain containing 4): located in, ISS; IEA; ISS PMID:20336070

Genes annotated directly: located in, ISS; IEA (7):
- TERB1 (telomere repeat binding bouquet formation protein 1)
- MAJIN (membrane anchored junction protein)
- TERB2 (telomere repeat binding bouquet formation protein 2)
- RTEL1 (regulator of telomere elongation helicase 1)
- NABP1 (nucleic acid binding protein 1)
- FBXO47 (F-box protein 47)
- RNF8 (ring finger protein 8)

Genes annotated directly: located in, IEA (21):
- ATF7 (activating transcription factor 7)
- CDK2 (cyclin dependent kinase 2)
- DAXX (death domain associated protein)
- DMC1 (DNA meiotic recombinase 1)
- DOT1L (DOT1 like histone lysine methyltransferase)
- RAD51AP1 (RAD51 associated protein 1)
- RIF1 (replication timing regulatory factor 1)
- SETX (senataxin)
- SIRT1 (sirtuin 1)
- SIRT2 (sirtuin 2)
- SIRT6 (sirtuin 6)
- SMG6 (SMG6 nonsense mediated mRNA decay factor)
- SPDYA (speedy/RINGO cell cycle regulator family member A)
- SPO11 (SPO11 initiator of meiotic double strand breaks)
- SUN1 (Sad1 and UNC84 domain containing 1)
- SUN2 (Sad1 and UNC84 domain containing 2)
- TELO2 (telomere maintenance 2)
- TEP1 (telomerase associated protein 1)
- TRIOBP (TRIO and F-actin binding protein)
- WRAP53 (WD repeat containing antisense to TP53)
- XRCC1 (X-ray repair cross complementing 1)

Complexes and other annotated entities (4):
- SLX4-TERF2 complex: located in, IDA PMID:24012755
- ERCC1-XPF endonuclease complex: located in, IDA PMID:14690602
- SMC5-SMC6 SUMO ligase complex, NSE4EA variant: located in, NAS PMID:17589526
- SMC5-SMC6 SUMO ligase complex, EID3 variant: located in, NAS PMID:17589526

GO term: chromosome, telomeric region
The end of a linear chromosome, required for the integrity and maintenance of the end. A chromosome telomere usually includes a region of telomerase-encoded repeats the length of which rarely exceeds 20 bp each and that permits the formation of a telomeric loop (T-loop). The telomeric repeat region is usually preceded by a sub-telomeric region that is gene-poor but rich in repetitive elements. Some telomeres only consist of the latter part (for eg. D. melanogaster telomeres).
Identifier: GO:0000781
Parent terms: is a chromosomal region
Child terms with annotated genes: chromosome, subtelomeric region (2); chromosome, telomeric repeat region (15)
